migratory dendritic cell, lung
Homo sapiens, Human Reference Atlas ASCT+B tables

Located in: immune system of respiratory tract
Organ: lung

Gene markers (9):
C1orf162, CCL19, CCR7, CD53, CLEC7A, CORO1A, FCER1G, LAD1, PTPRC

Protein markers (1):
PTPRC
